L-valine biosynthetic process
Aspergillus nidulans FGSC A4, Gene Ontology annotations

The chemical reactions and pathways resulting in the formation of valine, 2-amino-3-methylbutanoic acid.

Identifier: GO:0009099
Synonyms: valine anabolism; valine biosynthesis; valine formation; valine synthesis
Parent terms: is a pyruvate family amino acid biosynthetic process; is a branched-chain amino acid biosynthetic process
Aspect: biological process
Evidence codes: IBA biological aspect of ancestor; IEA electronic annotation

Genes annotated directly (6):
- ilv3B (putative mitochondrial dihydroxy acid dehydratase): involved in, IEA
- ANIA_10808 (putative thiamine pyrophosphate enzyme): involved in, IBA
- ANIA_04956 (acetolactate synthase catalytic subunit): involved in, IBA; IEA
- ANIA_02526 (ketol-acid reductoisomerase): involved in, IBA; IEA
- ANIA_04430 (acetolactate synthase regulatory subunit): involved in, IEA
- ilv3 (dihydroxy-acid dehydratase ILV3): involved in, IEA
